ASCORBYL PALMITATE
Homo sapiens, Probes & Drugs

Targets (6):
- TST (thiosulfate sulfurtransferase): biochemical pActivity 4.28
- HSPD1 (heat shock protein family D (Hsp60) member 1): biochemical pActivity 5.51
- AMY2: biochemical pActivity 4.2
- GROL: biochemical pActivity 5.26
- HSPE1 (heat shock protein family E (Hsp10) member 1): biochemical pActivity 5.51
- GROS: biochemical pActivity 5.26
